# dimethylallyl diphosphate biosynthetic process

Organism: Pseudomonas aeruginosa PAO1
Source: Gene Ontology annotations
Aspect: biological process
Evidence codes: IEA electronic annotation

The chemical reactions and pathways resulting in the formation of dimethylallyl diphosphate.

Genes annotated directly (1):
- lytB (4-hydroxy-3-methylbut-2-enyl diphosphate reductase): involved in, IEA

Identifier: GO:0050992
Synonyms: dimethylallyl diphosphate anabolism; dimethylallyl diphosphate biosynthesis; dimethylallyl diphosphate formation; dimethylallyl diphosphate synthesis; dimethylallyl pyrophosphate biosynthesis; dimethylallyl pyrophosphate biosynthetic process
Parent terms: is a phospholipid biosynthetic process; is a dimethylallyl diphosphate metabolic process
